# EEA1

Organism: Homo sapiens
Source: miEAA, NPInter mature

microRNAs (91):
- hsa-miR-374a-3p
- hsa-miR-195-3p
- hsa-miR-3121-3p
- hsa-miR-203a-3p
- hsa-miR-519e-3p
- hsa-miR-3136-5p
- hsa-miR-19a-3p
- hsa-miR-32-3p
- hsa-miR-4307
- hsa-miR-892b
- hsa-miR-2054
- hsa-miR-148a-3p
- hsa-miR-183-3p
- hsa-miR-302f
- hsa-miR-218-1-3p
- hsa-miR-577
- hsa-miR-499a-3p
- hsa-miR-548c-3p
- hsa-miR-130a-3p
- hsa-miR-644a
- hsa-miR-548d-3p
- hsa-miR-125b-2-3p
- hsa-miR-338-3p
- hsa-miR-491-3p
- hsa-miR-23a-3p
- hsa-miR-4311
- hsa-miR-208a-3p
- hsa-miR-2277-3p
- hsa-miR-559
- hsa-miR-548a-5p
- hsa-miR-34b-3p
- hsa-miR-1279
- hsa-miR-624-3p
- hsa-miR-23b-3p
- hsa-miR-633
- hsa-miR-4263
- hsa-miR-7-2-3p
- hsa-miR-181b-5p
- hsa-miR-579-3p
- hsa-miR-526b-3p
- hsa-miR-302b-3p
- hsa-miR-548i
- hsa-miR-545-3p
- hsa-miR-19b-2-5p
- hsa-miR-147a
- hsa-miR-16-2-3p
- hsa-miR-1257
- hsa-miR-135b-3p
- hsa-miR-3132
- hsa-miR-501-3p
- hsa-miR-606
- hsa-miR-562
- hsa-miR-555
- hsa-miR-342-3p
- hsa-miR-137-3p
- hsa-miR-182-3p
- hsa-miR-208b-3p
- hsa-miR-548w
- hsa-miR-506-3p
- hsa-miR-7-1-3p
- hsa-miR-942-5p
- hsa-miR-561-3p
- hsa-miR-4317
- hsa-miR-548h-5p
- hsa-miR-758-3p
- hsa-miR-5688
- hsa-miR-29b-1-5p
- hsa-miR-495-3p
- hsa-miR-124-3p
- hsa-miR-16-1-3p
- hsa-miR-548b-3p
- hsa-miR-1202
- hsa-miR-610
- hsa-miR-548j-5p
- hsa-miR-515-3p
- hsa-miR-935
- hsa-miR-888-3p
- hsa-miR-33a-3p
- hsa-miR-656-3p
- hsa-miR-135a-5p
- hsa-miR-502-3p
- hsa-miR-335-3p
- hsa-miR-634
- hsa-miR-2276-3p
- hsa-miR-1244
- hsa-miR-590-3p
- hsa-miR-19b-1-5p
- hsa-miR-548g-3p
- hsa-miR-21-3p
- hsa-miR-23c
- hsa-miR-3156-5p
